Organism: Homo sapiens
Source: Probes & Drugs

Targets (4):
- KDR (kinase insert domain receptor): biochemical pActivity 6.3
- PRKAA1 (protein kinase AMP-activated catalytic subunit alpha 1): biochemical pActivity 6.75
- PRKAA2 (protein kinase AMP-activated catalytic subunit alpha 2): biochemical pActivity 7.21
- TLK2 (tousled like kinase 2): biochemical pActivity 5.52

Compound: N-desethyl Sunitinib
